Organism: Homo sapiens
Source: UniBind robust binding sites (part 2 of 5)
Method: ChIP-seq peaks with a well-placed motif match, within 1000 bases of a transcription start site; from most of the collection's experiments

Genes with a site, most supported first, continued:
OSBP2, MORC2-AS1, PLA2G3, PATZ1, PISD, ENSG00000230866, RASD2, MB, APOL2, AL022313.2, FOXRED2, MPST, TST, ENSG00000235237, MFNG, CARD10, GGA1, ANKRD54, EIF3L, MICALL1, PICK1, SLC16A8, JOSD1, GTPBP1, SUN2,
DNAL4, CBX6, CBX7, PDGFB, LOC124905119, TNRC6B, ENSG00000261202, ADSL, ENSG00000284431, SGSM3, MRTFA, EP300-AS1, RANGAP1, ACO2, TOB2, ENSG00000289841, PHF5A, SNU13, CCDC134, SREBF2, LINC01315, A4GALT, BIK, MCAT, SCUBE1,
RTL6, PHF21B, UPK3A, PPARA, PKDREJ, TRMU, TBC1D22A, TRCR1, BX539320.1, PANX2, HDAC10, SYCE3, CHKB, CHKB-DT, CNTN4, ENSG00000288831, CRBN, ENSG00000144455, BHLHE40, OXTR, MTMR14, CAMK1, CRELD1, PRRT3, NUP210,
CAPN7, COL6A4P1, EAF1, METTL6, ANKRD28, DPH3, OXNAD1, SATB1, KAT2B, UBE2E1, THRB, ENSG00000228791, RARB, NGLY1, SLC4A7, EOMES, GADL1, OSBPL10, GPD1L, CMTM8, AC097639.1, CNOT10, LRRFIP2, ENSG00000290046, GOLGA4,
GOLGA4-AS1, DLEC1, MYD88, OXSR1, ACVR2B, ACVR2B-AS1, MYRIP, ZNF620, TRAK1, CCK, VIPR1, GASK1A, POMGNT2, SNRK, ABHD5, AC006058.3, TCAIM, AC104187.1, ZNF852, KIAA1143, KIF15, CDCP1, SACM1L, ENSG00000230530, FYCO1,
ENSG00000288717, NBEAL2, KIF9, KLHL18, SCAP, CSPG5, DHX30, PLXNB1, ENSG00000164053, AC134772.1, UQCRC1, SLC26A6, ENSG00000228350, NCKIPSD, P4HTM, LOC124909376, DALRD3, NDUFAF3, USP4, DAG1, BSN, BSN-DT, IP6K1, MON1A, SEMA3F,
LINC03143, TUSC2, MAPKAPK3, DOCK3, MIR4787, DCAF1, ABHD14B, ACY1, GNL3, PBRM1, SFMBT1, ENSG00000280417, CACNA2D3, WNT5A, ERC2, ARHGEF3, AC097358.2, IL17RD, APPL1, HESX1, ENSG00000174840, AC092418.2, PXK, CADPS, PRICKLE2,
PRICKLE2-DT, MAGI1-IT1, MAGI1, KBTBD8, AC020655.1, TAFA4, MITF, FOXP1, LOC105377155, ENSG00000270562, EIF4E3, PROK2, LOC105377156, LOC124909396, CADM2, CGGBP1, C3orf38, NSUN3, DHFR2, EPHA6, LOC124909397, ENSG00000244153, NIT2, NFKBIZ, ALCAM,
CBLB, ENSG00000288848, LINC01990, CD47, PLCXD2, CD200, GRAMD1C, ZDHHC23, ZBTB20, AC026341.1, ENSG00000288896, IGSF11, TMEM39A, ADPRH, ENSG00000272967, STXBP5L, AC072026.2, POLQ, ILDR1, FAM162A, WDR5B, WDR5B-DT, ENSG00000242531, PARP9, DTX3L,
SEMA5B, SEC22A, HACD2, ENSG00000239523, SNX4, ZXDC, CHCHD6, ENSG00000288769, PODXL2, ENSG00000285600, KBTBD12, GATA2, RAB7A, ACAD9, ACAD9-DT, HMCES, AC137695.3, COL6A5, ASTE1, NEK11, RAB6B, SLCO2A1, ARMC8, ESYT3, PIK3CB,
NMNAT3, CLSTN2, PXYLP1, RASA2, GK5, PLS1, PLOD2, PLSCR2, PLSCR1, HPS3, WWTR1, WWTR1-AS1, PFN2, SERP1, EIF2A, SELENOT, MED12L, IGSF10, MBNL1, MBNL1-AS1, TIPARP, LINC00886, ENSG00000240875, RARRES1, LOC100287290,
IQCJ-SCHIP1, PDCD10, SERPINI1, GPR160, SKIL, CLDN11, ENSG00000285218, PLD1, CCDC39-AS1, CCDC39, DNAJC19, SOX2-OT, ATP11B, ENSG00000240063, MCCC1, LAMP3, MCF2L2, KLHL24, MAP6D1, VWA5B2, THPO, MAGEF1, LOC107986163, VPS8, TMEM41A,
TMEM41A-DT, DGKG, EIF4A2, MCF2L2P1, LINC02043, LPP, CLDN1, CCDC50, FGF12, TNK2, TFRC, NRROS, ENSG00000288990, PAK2, PIGZ, DLG1, DLG1-AS1, RUBCN, SLC49A3, IDUA, FGFRL1, CTBP1, CTBP1-DT, MAEA, FAM53A,
TACC3, TMEM129, NSD2, NELFA, ASPNAT, ZFYVE28, CFAP99, TNIP2, SLC75A1, ENSG00000249673, LRPAP1, LYAR, ZBTB49, JAKMIP1, C4orf50, JAKMIP1-DT, WFS1, MRFAP1L2, LINC02482, KIAA0232, TBC1D14, AC097382.3, TADA2B, ABLIM2, ENSG00000290015,
ACOX3, TRMT44, GPR78, HS3ST1, ENSG00000246095, PROM1, QDPR, LCORL, SLIT2, PACRGL, KCNIP4, ENSG00000250039, PPARGC1A, ENSG00000289201, PI4K2B, ZCCHC4, ANAPC4, SLC34A2, SEL1L3, RBPJ, TBC1D1, UGDH, UGDH-AS1, PDS5A, RBM47,
NSUN7, APBB2, UCHL1, UCHL1-DT, LIMCH1, ENSG00000285454, ATP8A1, ENSG00000260519, CORIN, TEC, OCIAD2, CWH43, SPATA18, AC104066.4, LNX1, GSX2, KIT, TMEM165, SRD5A3-AS1, NMU, IGFBP7, IGFBP7-AS1, AC111197.1, UBA6, UBA6-DT,
CXCL1, MTHFD2L, AC093677.2, AREG, BTC, PARM1, CDKL2, G3BP2, USO1, NAAA, SOWAHB, ANXA3, CFAP299, BMP3, RASGEF1B, ENOPH1, HNRNPDL, TMEM150C, CDS1, AFF1, ENSG00000284968, C4orf36, CCSER1, GRID2, ATOH1,
BMPR1B, ENSG00000249599, EIF4E, AC019131.1, H2AZ1, ENSG00000245322, DDIT4L, DDIT4L-AS1, MANBA, NPNT, SGMS2, ETNPPL, MCUB, FAM241A, SNHG8, SNORA24, METTL14, METTL14-DT, USP53, ENSG00000178636, FGF2, SPRY1, AC097462.3, HSPA4L, LARP1B,
PGRMC2, JADE1, NOCT, ELF2, ENSG00000288785, NDUFC1, NAA15, RAB33B, RAB33B-AS1, ENSG00000145391, AC112236.2, CLGN, USP38, USP38-DT, FREM3, GUSBP5, OTUD4, SLC10A7, ENSG00000288998, TTC29, TMEM184C, ENSG00000251298, NR3C2, DCLK2, LRBA,
SH3D19, FHIP1A, FHIP1A-DT, FBXW7, MIR4453HG, MIR4453, TRIM2, ENSG00000288637, LRAT, NPY2R, ENSG00000250538, GUCY1A1, PDGFC, ENSG00000250622, GLRB, PPID, NPY1R, MARCHF1, TMEM192, KLHL2, MSMO1, SH3RF1, GALNT7-DT, HPGD, ENSG00000251584,
GLRA3, GPM6A, SPATA4, AGA, DCTD, ING2, CENPU, SLC25A4, SNX25, PDLIM3, SORBS2-AS1, EXOC3, ENSG00000221990, TERT, NDUFS6, MRPL36, ADAMTS16, ADAMTS16-DT, ICE1-DT, ICE1, CCT5, ATPSCKMT, MARCHF6, MARCHF6-DT, CTNND2,
ZNF622, ENSG00000289112, RETREG1, RETREG1-AS1, AC022113.1, BASP1, BASP1-AS1, GOLPH3, ENSG00000272086, MTMR12, RAI14, AC025754.1, RAD1, BRIX1, SPEF2, SKP2, LMBRD2, RICTOR, ENSG00000289196, NIM1K, PAIP1, ITGA2, ITGA2-AS1, SETD9, AC008937.1,
PDE4D, PDE4D-AS1, ELOVL7, MAP1B, ENSG00000285804, TNPO1, ANKRA2, UTP15, ARHGEF28, HEXB, FAM169A, ENSG00000271714, AGGF1, ENSG00000285000, PDE8B, JMY, HOMER1, MSH3, DHFR, SSBP2, COX7C, ADGRV1, ARRDC3-AS1, MCTP1, GPR150,
CAST, ERAP1, LNPEP, AC009126.1, FAM174A, FAM174A-DT, SLCO4C1, MACIR, ENSG00000272523, ENSG00000289260, TSLP, EPB41L4A-DT, SRP19, KCNN2, CCDC112, LVRN, SEMA6A, SEMA6A-AS2, DTWD2, DMXL1, ENSG00000249494, TNFAIP8, HSD17B4, LOX, SNX2,
PPIC, ENSG00000249996, ENSG00000249421, HINT1, RAPGEF6, CCNI2, SEPTIN8, FSTL4, PPP2CA, MIR3661, ENSG00000270177, ENSG00000272772, XTBD1, ENSG00000246323, FAM13B, GFRA3, ENSG00000120709, CDC25C, REEP2, ETF1, UBE2D2, CXXC5, PURA, LOC124900193, CYSTM1,
ANKHD1, ANKHD1-DT, ANKHD1-EIF4EBP3, SRA1, WDR55, PCDH1, ARHGAP26, NR3C1, PRELID2, PPP2R2B, STK32A, ENSG00000250343, DPYSL3, PCYOX1L, ENSG00000253618, CSNK1A1, SMIM3, CCDC69, SLC36A1, CYFIP2, ENSG00000253653, NIPAL4, ENSG00000285868, SOX30, PWWP2A,
CCNJL, GABRB2, WWC1, DOCK2, FOXI1, KCNIP1, RANBP17, FGF18, UBTD2, RPL26L1, RPL26L1-AS1, BNIP1, ENSG00000253172, STC2, CLTB, UNC5A, TMED9, RMND5B, ZNF354A, ZNF879, RUFY1, CANX, HMGB3P22, MAML1, MGAT1,
ENSG00000280161, TRIM7, AC008443.4, EXOC2, ENSG00000271727, SERPINB9, NQO2, RIPK1, TUBB2A, TUBB2B, ENSG00000288840, PSMG4, SLC22A23, CDYL-AS1, PPP1R3G, NRN1, F13A1, RIOK1, CAGE1, DSP, DSP-AS1, SNRNP48, TXNDC5, EEF1E1, LOC105374910,
ENSG00000265818, AL138885.2, AL138885.3, TMEM170B, SIRT5, RNF182, DTNBP1, GMPR, STMND1, CAP2, FAM8A1, ENSG00000286885, RNF144B, E2F3, ENSG00000289981, LOC105374971, DCDC2, KAAG1, ALDH5A1, KIAA0319, CARMIL1, H2AC7, H2BC7, ENSG00000282988, POM121L2,
ZNF184, AL021918.5, ZSCAN16, ZKSCAN8, ZSCAN31, ENSG00000289467, ENSG00000290051, ZSCAN12, PACSIN1, BLTP3A, TAF11, ANKS1A, SCUBE3, ZNF76, FKBP5, SRPK1, MAPK14, MAPK13, CDKN1A, DINOL, TBC1D22B, TMEM217, TMEM217B, BTBD9, FOXP4-AS1,
FOXP4, TFEB, ENSG00000124593, FRS3, PRICKLE4, C6orf132, UBR2, CNPY3, ENSG00000287825, GNMT, TTBK1, SCIRT, TMEM63B, MRPL14, SLC29A1, NFKBIE, RUNX2, CLIC5, ENPP4, AL035701.1, ENPP5, RCAN2, TNFRSF21, ENSG00000216775, LOC730101,
ELOVL5, LRRC1, HMGCLL1, DST, ENSG00000231441, COL9A1, FAM135A, FAM135A-AS1, SMAP1, OGFRL1, SLC17A5, CDC50A, TMEM30A-DT, MYO6, HTR1B, IRAK1BP1, SH3BGRL2, BCKDHB, DOP1A, PGM3, RWDD2A, SNAP91, PM20D2, PM20D2-AS1, EPHA7,
ENSG00000287683, KLHL32, ENSG00000283010, ENSG00000289501, SIM1, LIN28B, LIN28B-AS1, PRDM1, RTN4IP1, QRSL1, MTRES1, SMPD2, PPIL6, FIG4, AK9, METTL24, AMD1, RPF2, SLC60A2, SLC60A2-DT, LAMA4, HS3ST5, DSE, TSPYL4, KPNA5,
DCBLD1, SLC35F1, ASF1A, MCM9, AL137009.1, FAM184A, NKAIN2, TPD52L1, HEY2, HINT3, RSPO3, MOXD1, MTFR2, MAP7, MAP7-AS1, MAP3K5, ARFGEF3, HEBP2, ENSG00000215878, LOC124900217, REPS1, CITED2, ENSG00000236822, ADGRG6, PHACTR2,
PLAGL1, EPM2A, AL023806.1, TAB2, KATNA1, PCMT1, ULBP1, PPP1R14C, MTHFD1L, AKAP12, TFB1M, SYNJ2, SERAC1, GTF2H5, TMEM181, EZR, LINC02901, RSPH3, TAGAP-AS1, WTAP, TBXT, LNCDAT, SFT2D1, LOC100289495, CEP43,
Z94721.1, ENSG00000272980, Z94721.3, AFDN, LINC01558, DACT2, PHF10, AL354892.1, AL354892.2, PDCD2, LOC105375118, LOC442497, PDGFA-DT, PRKAR1B-AS2, PRKAR1B, DNAAF5, SUN1, GET4, ADAP1, AC073957.1, MAFK, SNX8, LFNG, BRAT1, CARD11,
AC072054.1, RADIL, MIR589, FBXL18, ENSG00000235944, ENSG00000291099, EIF2AK1, RAC1, GRID2IP, ZNF853, ZNF316, C1GALT1, ICA1, ENSG00000229970, ENSG00000244239, ARL4A, TSPAN13, AHR, LOC101927609, ENSG00000283321, DNAH11, RAPGEF5, HYCC1, KLHL7, ENSG00000230658,
FAM221A, AC006026.3, OSBPL3, NFE2L3, SNX10-AS1, LINC02981, AC005013.1, WIPF3, LSM5, RP9P, SEPTIN7, SEPTIN7-DT, EEPD1, MATCAP2, RALA, AC004837.4, INHBA, STK17A, UBE2D4, CAMK2B, NUDCD3, TMED4, AC004938.2, OGDH, ZMIZ2,
PPIA, CCM2, ADCY1, IGFBP3, IKZF1, COBL, ENSG00000280890, MRPS17, TPST1, ENSG00000177418, AUTS2, NSUN5, BCL7B, BUD23, DNAJC30, ABHD11, CLDN3, GSAP, PCLO, ELAPOR2, STEAP4, CFAP69, ENSG00000289836, ENSG00000105793, ENSG00000280440,
AKAP9, GATAD1, TMBIM7P, PEX1, RBM48, VPS50, PPP1R9A, ENSG00000231170, PDK4, ASNS, CCZ1P1, ENSG00000284707, LMTK2, TECPR1, BAIAP2L1, SMURF1, ZNF789, ZSCAN25, MCM7, AP4M1, PPP1R35, PPP1R35-AS1, AC092849.2, TSC22D4, ENSG00000184414,
ENSG00000289886, GNB2, AP1S1, CUX1, ORAI2, FBXL13, ARMC10, SLC26A5, SLC26A5-AS1, ATXN7L1, PRKAR2B, DUS4L, COG5, DUS4L-BCAP29, SLC26A4, ENSG00000233705, IFRD1, LOC128031837, ENSG00000288640, CAV1, MET, CAPZA2, ING3, WNT16, FAM3C,
CADPS2, ZNF800, LRRC4, CCDC136, IRF5, SMO, AHCYL2, SMKR1, KLHDC10, MEST, ENSG00000277269, COPG2, AC234644.2, KLF14, LINC-PINT, PODXL, PLXNA4, AGBL3, DGKI, ENSG00000289438, KIAA1549, ZC3HAV1, KLRG2, PARP12, ADCK2,
TMEM178B, FAM131B, TCAF1, ENSG00000286171, AC073140.2, ZNF786, ZNF282, LOC155060, ZNF746, ZNF767P, ATP6V0E2, ATP6V0E2-AS1, REPIN1, KCNH2, RHEB, PRKAG2, LINC01003, ACTR3B, ENSG00000289146, PAXIP1, PAXIP1-DT, RBM33, RBM33-DT, AC009403.2, RNF32,
RNF32-DT, LMBR1, NOM1, MNX1, ENSG00000243479, NCAPG2, DYNC2I1, FBXO25, TDRP, AGPAT5, ENSG00000249898, PPP1R3B, ENSG00000248538, MSRA, ENSG00000260093, AC034111.2, SOX7, XKR6, FAM167A, LONRF1, FGF20, MICU3, ENSG00000289225, ZDHHC2, MTMR7,
PDGFRL, MTUS1, MTUS1-DT, ASAH1, ENSG00000245281, SH2D4A, NPM2, NUDT18, SORBS3, C8orf58, LOC105379321, NEFM, AF106564.1, AC107373.2, DOCK5, ENSG00000287185, KCTD9, CDCA2, TRIM35, PTK2B, FZD3, INTS9, HMBOX1, KIF13B, DUSP4,
ENSG00000285601, GSR, WRN, PURG, NRG1, LOC128092250, PLPBP, RAB11FIP1, DDHD2, AC084024.4, PLPP5, TACC1, PLEKHA2, HTRA4, GOLGA7, ANK1, IKBKB, IKBKB-DT, POLB, VDAC3, THAP1, ENSG00000286837, ENSG00000286878, AC064807.3, OPRK1,
ATP6V1H, XKR4, LYN, UBXN2B, CA8, AC068389.1, TTPA, ADHFE1, ENSG00000285791, AC009879.4, SGK3, SLCO5A1, SLCO5A1-AS1, TRAM1, LACTB2-AS1, MSC-AS1, TERF1, PEX2, ENSG00000288756, PKIA, TPD52, PAG1, CHMP4C, SNX16, LINC02235,
RALYL, E2F5, AC011773.1, ENSG00000260493, CPNE3, RMDN1, RIPK2, PARAIL, OSGIN2, TMEM64, LOC124906712, NECAB1, OTUD6B, OTUD6B-AS1, RBM12B, RBM12B-DT, ERICH5, STK3, FBXO43, SPAG1, RNF19A, YWHAZ, ZNF706, RRM2B, ENSG00000246263,
KLF10, LOC101927245, ENSG00000253669, AZIN1, ENSG00000253320, ENSG00000289653, FZD6, LOC105369147, ENSG00000253477, RIMS2, ENSG00000285982, OXR1, ENSG00000253582, NUDCD1, ENY2, SYBU, ENSG00000248050, KCNV1, AC027451.1, MED30, EXT1, SAMD12, ENSG00000281641, MAL2, SNTB1,
ENSG00000272502, AC016405.2, ATAD2, FBXO32, FAM91A1, RNF139, RNF139-DT, MTSS1, NSMCE2, WASHC5, TRIB1, ENSG00000253438, LRATD2, CYRIB, ENSG00000253720, ZFAT, KHDRBS3, COL22A1, TRAPPC9, CHRAC1, DENND3, DENND3-AS1, SLC45A4, ARC, THEM6,
LNCOC1, AC108002.1, ZNF696, ENSG00000272172, RHPN1, RHPN1-AS1, MAFA, EPPK1, GPAA1, HGH1, SLC52A2, FBXL6, ADCK5, KIFC2, TMEM276, PPP1R16A, RPL8, MIR6850, ZNF252P-AS1, ZNF252P, KANK1, DMRT3, VLDLR, VLDLR-AS1, LINC01231,
PLPP6, AK3, AL353151.2, RCL1, ERMP1, GLDC, MAHAC, LINC02851, KDM4C, ZDHHC21, PSIP1, SH3GL2, DENND4C, ACER2, AL391834.3, MLLT3, MIR31HG, ELAVL2, CAAP1, LINGO2, APTX, CHMP5, BAG1, DNAJB5, PIGO,
PIGO-AS1, UNC13B, TESK1, ENSG00000288586, CCDC107, RMRP, AL133410.2, TMEM8B, HINT2, RNF38, PAX5, AL512604.3, EBLN3P, ZCCHC7, LOC105376034, FRMPD1, DCAF10, SLC25A51, ENSG00000204860, PIP5K1B, ENTREP1, CFAP95, CFAP95-DT, TRPM3, ABHD17B,
C9orf85, RORB, RFK, VPS13A, VPS13A-AS1, GNA14, PSAT1, RASEF, AL499602.1, IDNK, GKAP1, LOC124900638, NTRK2, AGTPBP1, AL353743.2, KIF27P2, ISCA1, DAPK1, CDK20, SPIN1, LOC124902204, NXNL2, SHC3, SECISBP2, SEMA4D,
DIRAS2, SYK, ENSG00000229694, LOC105379829, IARS1, CARD19, LOC101927993, FAM120A, FAM120AOS, MIRLET7A1HG, ZNF169, LINC02603, FBP1, AOPEP, AL157936.1, ZNF367, AL133477.2, ZNF782, TDRD7, AL512590.3, TMOD1, CORO2A, TBC1D2, GABBR2, TGFBR1,
MSANTD3, SMC2, NIPSNAP3B, ABCA1, AL359182.1, FSD1L, ENSG00000289987, ELP1, ABITRAM, TMEM245, ECPAS, GNG10, KIAA1958, ENSG00000230185, BSPRY, RGS3, TNC, CDK5RAP2, MEGF9, PSMD5, GSN, STRBP, DENND1A, GOLGA1, SCAI,
MVB12B, ZBTB43, ZBTB34, RALGPS1, SLC2A8, SH2D3C, AL162586.2, CDK9, MIR3960, MIR2861, FPGS, PIP5KL1, EEIG1, PTGES2, BBLN, CIZ1, SPTAN1, LOC101929270, PKN3, ZDHHC12, ENSG00000223478, SH3GLB2, IER5L, ASB6, PTGES,
GPR107, ENSG00000289226, ASS1, POMT1, UCK1, RAPGEF1, RALGDS, BRD3OS, BRD3, PPP1R26, KCNT1, LINC02846, INPP5E, SEC16A, C9orf163, LINC01451, TMEM141, ENSG00000272896, ENSG00000273066, ENSG00000272679, TRAF2, MIR4479, ABCA2, NPDC1, SAPCD2,
LRRC26, MIR3621, RNF208, TOR4A, NRARP, EXD3, NOXA1, DPH7, ARRDC1, ENSG00000283411, CACNA1B, ARHGAP6, OFD1, TRAPPC2, AP1S2, CTPS2, TXLNG, ADGRG2, MAP3K15, BCLAF3, RPS6KA3, CNKSR2, LOC124905258, PTCHD1, POLA1,
TAB3, DMD, XK, AL121578.3, ATP6AP2, USP9X, ENSG00000231566, SLC9A7, ARAF, ENSG00000289890, PQBP1, TIMM17B, YIPF6, ENSG00000289038, NHSL2, DIAPH2, SYTL4, TRMT2B, ZMAT1, IL1RAPL2, NRK, RNF128, MORC4, DNAAF6, NUP62CL,
TSC22D3, NCBP2L, SLC25A5, SLC25A5-AS1, UBE2A, SEPTIN6, ENSG00000279601, C1GALT1C1, BCORL1, RAB33A, STK26, HS6ST2, GPC3, IDS, EOLA1, ENSG00000241489, EOLA1-DT, TMEM185A, MTMR1, GABRE, PNCK, MECP2, FLNA, PLXNA3, G6PD,
IKBKG, CMC4, BRCC3, MTCP1, TTTY14, LINC01409, ENSG00000291215, ENSG00000272438, AL645608.2, LINC02593, SAMD11, PLEKHN1, PERM1, AL645608.7, HES4, ENSG00000231702, ISG15, AL645608.1, AGRN, AL645608.5, ENSG00000217801, AL645608.8, RNF223, C1orf159, LINC01342,
MIR200A, MIR200B, TNFRSF4, SDF4, B3GALT6, SCNN1D, ACAP3, PUSL1, MIR6727, AL139287.1, INTS11, CPTP, TAS1R3, MXRA8, NDUFB4P8, CCNL2, MRPL20-AS1, ENSG00000272455, ENSG00000225905, ANKRD65, LINC01770, TMEM240, FNDC10, AL691432.2, ENSG00000269737,
TMEM52, AL590822.2, PRKCZ-AS1, FAAP20, SKI, PEX10, AL512413.1, AL513320.1, TP73, ENSG00000227589, CCDC27, SMIM1, CEP104, DFFB, C1orf174, LINC01134, NPHP4, CHD5, ENSG00000285629, HES3, ESPN, AL031848.1, PLEKHG5, ENSG00000229519, NOL9,
PHF13, DNAJC11, AL359881.2, PER3, Z98884.1, ENSG00000288816, ENSG00000227634, RNU1-7P, RERE, SLC2A7, GPR157, ENSG00000289914, LNCTAM34A, H6PD, LINC02606, ENSG00000271264, ENSG00000280113, CTNNBIP1, RBP7, AL139424.3, AL139424.2, CENPS, CENPS-CORT, AL139424.1, TARDBP,
SRM, AL109811.1, MTOR, MAD2L2, DRAXIN, ENSG00000278852, KIAA2013, TMEM51-AS2, CASP9, ENSG00000235084, ENSG00000237301, SLC25A34, ENSG00000237938, TMEM82, FBLIM1, ENSG00000224321, AL355994.3, CLCNKB, ENSG00000227959, EPHA2, AL451042.1, ENSG00000291077, ENSG00000233929, SZRD1, RPL22P3,
NECAP2, LINC01783, CROCCP2, MFAP2, AL049569.1, ATP13A2, ENSG00000288636, PADI1, ARHGEF10L, ENSG00000230035, KLHDC7A, MIR4695, ALDH4A1, CAPZB, ENSG00000158747, MICOS10, MICOS10-DT, ENSG00000270136, RNF186, PLA2G2C, VWA5B1, AL139254.3, CAMK2N1, ENSG00000289402, MUL1,
CDA, SH2D5, AL663074.1, EIF4G3, AL031005.2, ENSG00000187952, ENSG00000227001, ENSG00000186543, RAP1GAP, ENSG00000283234, CELA3A, ZBTB40, C1QC, EPHB2, TEX46, AL109936.6, ZNF436, AL109936.2, LOC107984928, LYPLA2, ENSG00000215905, AL591178.1, IL22RA1, IFNLR1, NCMAP,
ENSG00000264443, CLIC4, AL445471.2, ENSG00000285823, SYF2, AL031432.4, ENSG00000284657, RHCE, MACO1, SELENON, ENSG00000223624, PAFAH2, EXTL1, ZNF593, C1orf232, CNKSR1, UBXN11, CRYBG2, HMGN2, RPS6KA1, LOC124904769, SFN, GPATCH3, KDF1, OSTCP2,
TENT5B, SLC9A1, TMEM222, SYTL1, MAP3K6, CD164L2, GPR3, LOC105376892, FGR, AL445490.1, IFI6, FAM76A, AL020997.5, THEMIS2, SMPDL3B, XKR8, AL512288.1, EYA3, PTAFR, ATP5IF1, ENSG00000290123, AL353622.2, SNORD99, SNHG12, SNORA16A,
AL009181.1, LINC01756, AC092265.1, AL137027.1, SDC3, ENSG00000237329, FABP3, SERINC2, ENSG00000229167, TINAGL1, HCRTR1, AL354919.1, KHDRBS1, CCDC28B, IQCC, ENSG00000224066, DCDC2B, LCK, SYNC, FNDC5, TMEM54, ENSG00000278966, AL513327.1, A3GALT2, RN7SKP16,
CSMD2, C1orf94, GJB5, GJB4, GJB3, GJA4, TMEM35B, ENSG00000284773, ZMYM1, ENSG00000228348, ZMYM4, AGO1, AGO3, AL139286.2, COL8A2, TRAPPC3, MAP7D1, UBE2V2P4, STK40, GRIK3, MIR6732, MIR5581, DNALI1, AIRIM, CDCA8,
EPHA10, MANEAL, Metazoa_SRP, SF3A3, RRAGC, RRAGC-DT, SNORA55, NT5C1A, ENSG00000289711, LOC130932201, LINC02811, TRIT1, AL031985.3, ZFP69, AL356379.2, RIMS3, KCNQ4, RN7SL326P, CTPS1, RNA5SP45, HIVEP3, FOXJ3, TMEM269, AC099795.1, C1orf210,
ELOVL1, MED8, SZT2, HYI, HYI-AS1, ST3GAL3, ENSG00000236200, ENSG00000233674, ARTN, LOC101929609, B4GALT2, LOC107984948, ERI3, RNU5F-1, RNU5D-1, RPS8, SNORD46, AL592166.1, SNORD55, RPS15AP11, PTCH2, UROD, LINC01144, TMEM69, RPL6P1,
MAST2, PIK3R3, RAD54L, FAAH, MKNK1, MOB3C, LINC00853, ENSG00000225506, ENSG00000290081, PDZK1IP1, TAL1, ATP6V0E1P4, FAF1, LINC01562, AL162430.2, EPS15-AS1, OSBPL9, SLC25A6P3, MIR761, RAB3B, ENSG00000224680, COA7, ZYG11B, ECHDC2, PODN,
CPT2, CZIB, CZIB-DT, YIPF1, IFT25, LRRC42, SSBP3, ACOT11, PARS2, TTC22, DHCR24, AC096536.2, ENSG00000233203, PCSK9, ENSG00000199831, PIGQP1, DAB1, TACSTD2, LOC101926907, ENSG00000290013, ENSG00000237352, AL592431.2, HSD52, NFIA, TM2D1,
RNU6-1177P, ENSG00000278967, DOCK7, DOCK7-DT, FOXD3, FOXD3-AS1, ROR1, CACHD1, MIR101-1, MIR3671, JAK1, ENSG00000288804, ENSG00000231622, LEPR, DNAI4, ENSG00000289394, SLC35D1, RNU6-387P, ENSG00000238139, DEPDC1, DEPDC1-AS1, LRRC40, SRSF11, ZRANB2, ZRANB2-DT,
NEGR1, ACADM, ENSG00000230863, MSH4, RN7SL370P, MIGA1, RNA5SP21, AC103591.4, GIPC2, ENSG00000233333, ADGRL2, SAMD13, SPATA1, GNG5, CTBS, ENSG00000284882, MCOLN3, DDAH1, CLCA4, LMO4, GTF2B, LRRC8C, LRRC8C-DT, ENSG00000271949, ZNF326,
ENSG00000228175, ZNF644, SNORA66, ENSG00000223745, DR1, ABCD3, AC118469.2, AL683887.1, DPYD-AS1, DPYD, SLC35A3, AC118553.1, ENSG00000283761, SLC71A1, ENSG00000288826, GPR88, S1PR1, RN7SKP285, HENMT1, AL160171.1, AKNAD1, ENSG00000237349, TMEM167B, TMEM167B-DT, SYPL2,
ENSG00000206832, ENSG00000228703, GSTM3, CSF1, ALX3, SLC6A17, RBM15, KCNA2, KCNA3, RAP1A, LOC101928718, WNT2B, MOV10, AL603832.1, LINC01356, LRIG2, LRIG2-DT, RSBN1, AL137856.1, SYT6, ENSG00000225650, SYCP1, ENSG00000274468, MAB21L3, MIR320B1,
NEFHP1, TRIM45, WARS2, WARS2-AS1, ZNF697, REG4, NOTCH2P1, RNVU1-4, AC244453.2, EMBP1, AL592494.2, NUDT17, ITGA10, LIX1L-AS1, RBM8A, ENSG00000280778, ACP6, AC241644.3, RNVU1-22, RNVU1-21, MIR5087, RNVU1-2, MIR6077, H2BC19P, ENSG00000290791,
VPS45, ENSG00000285184, APH1A, C1orf54, FALEC, ADAMTSL4, MIR4257, ENSG00000289457, RN7SL600P, U4, ENSA, LOC112268239, GOLPH3L, ARNT, CERS2, AL590133.1, ANXA9, MINDY1, CDC42SE1, MLLT11, AL592424.1, TIPE2, RN7SL444P, TUFT1, AL365436.2,
AL391335.1, RNU6-662P, S100A10, AL450992.1, CRCT1, KPLCE, KPRP, LCE1E, LCE1B, LCE1A, SMCP, SPRR1B, LOC101928009, PGLYRP4, S100A15A, ENSG00000238279, S100A6, S100A5, S100A2, S100A16, ILF2, MIR5698, TPM3, UBAP2L, LTAP1,
IL6R, IL6R-AS1, TDRD10, SHE, UBE2Q1-AS1, AL592078.1, KCNN3, PBXIP1, PYGO2, ENSG00000271380, FLAD1, ZBTB7B, ADAM15, ENSG00000273088, MUC1, GBA1, FDPS, RNU6-106P, DAP3, YY1AP1, RIT1, KHDC4, RAB25, SEMA4A, BGLAP,
TMEM79, SMG5, BCAN-AS2, AL590666.4, AL590666.3, MRPL24, AL590666.5, PEAR1, MIR765, CD1D, ENSG00000227295, AIM2, SNHG28, LOC124904434, CFAP45, TAGLN2, AL121987.1, KCNJ10, COPA, NCSTN, CD84, ARHGAP30, NECTIN4, KLHDC9, PFDN2,
NIT1, DEDD, UFC1, RN7SL466P, ATF6, ATF6-DT, UHMK1, HSD17B7, RPS13P1, UCK2, AL358115.1, MAEL, GPA33, POU2F1, ENSG00000272205, LOC101928596, ENSG00000285622, BLZF1, NME7, CCDC181, SLC19A2, Z99572.1, F5, SCYL3, NTMT2,
PRRX1, FMO1, Z97198.1, ENSG00000270084, RABGAP1L, MRPS14, KIAA0040, TNR, COP1, ENSG00000236021, CLEC20A, LOC101928866, C1orf220, ENSG00000234041, TDRD5, TOR1AIP1, AL353708.3, QSOX1, ENSG00000230124, XPR1, KIAA1614-AS1, ENSG00000251520, MR1, IER5, ENSG00000289589,
AL355482.1, SHCBP1L, LAMC1-AS1, LOC100420254, RN7SL654P, C1orf21, C1orf21-DT, ENSG00000285847, ENSG00000286378, MCRIP2P2, TPR, PTGS2, ENSG00000273129, CDC73, KCNT2, ENSG00000235748, NEK7, ENSG00000229989, ENSG00000229747, RNU6-609P, NR5A2, ZNF281, LOC124900414, CAMSAP2, GPR25,
INAVA, MROH3P, ASCL5, PKP1, ENSG00000286600, PHLDA3, CSRP1, ENSG00000223396, ENSG00000235121, IPO9, IPO9-AS1, ENSG00000223774, LMOD1, ARL8A, ADORA1, ENSG00000234775, ENSG00000224671, ATP2B4, SNORA77, AL592146.1, ETNK2, REN, ENSG00000237848, PPP1R15B, ENSG00000288934,
RNA5SP75, CNTN2, DSTYK, MIR135B, SLC45A3, AL713965.1, ENSG00000285417, IL19, C1orf116, PLXNA2, AC092810.3, MIR205HG, MIR205, AL023754.2, ENSG00000224260, LAMB3, IRF6, ENSG00000289700, AL034351.3, KCNH1, ENSG00000234233, SLC30A1, LPGAT1, LPGAT1-AS1, PPP2R5A,
LINC02608, PACC1, NENF, ENSG00000226036, BATF3, FLVCR1, FLVCR1-DT, SMYD2, PTPN14, RRP15, LYPLAL1, LYPLAL1-DT, BPNT1, ENSG00000227925, MIA3, AL929091.1, LOC124904522, CAPN8, TP53BP2, ENSG00000288999, SEPTIN7P13, ENSG00000291068, DEGS1, LBR, ENSG00000234476,
AC092811.1, SDE2, ENSG00000289341, LINC01703, ENSG00000270598, MIXL1, LIN9, STUM, ITPKB, COQ8A, ENSG00000227711, PRSS38, WNT9A, ARF1, C1orf35, MRPL55, GUK1, GJC2, OBSCN, OBSCN-AS1, AL139288.1, H2BC27P, ENSG00000215811, RHOU, CCSAP,
ACTA1, RNA5SP78, COG2, MIR1182, ENSG00000287450, DISC1, ENSG00000224436, RN7SL299P, KCNK1, AL713868.1, LOC124904553, COA6, COA6-AS1, LINC01354, ENSG00000288760, IRF2BP2, ENSG00000228044, AL160408.4, LINC02971, LINC01348, AL732292.2, NID1, LGALS8, LGALS8-AS1, MTR,
RYR2, RGS7, LOC124904601, MAP1LC3C, LINC02774, ENSG00000225401, COX20, HNRNPU, SMYD3, ENSG00000235021, ENSG00000226191, ENSG00000289367, PGBD2, ZMYND11, IDI1, PITRM1-AS1, PITRM1, AL139280.2, AL356433.1, ENSG00000229672, KLF6, ENSG00000288755, LINC02639, MANCR, U8,
UCN3, NET1, CALML3, ENSG00000205488, AL732437.1, LOC105376381, ENSG00000242147, RN7SL445P, GDI2, AL596094.1, FBH1, ANKRD16, ENSG00000232807, RBM17, LINC02649, PRKCQ, PRKCQ-AS1, LINC00707, ENSG00000285988, ENSG00000238266, ENSG00000285845, LOC105376387, SFMBT2, GATA3-AS1, LINC00708,
SFTA1P, ECHDC3, ENSG00000289920, SEC61A2, MIR548Q, PHYH, ENSG00000226209, PRPF18, FRMD4A, MIR4293, FAM107B, LOC105376429, VIM, ENSG00000234961, ST8SIA6-AS1, NSUN6, MIR1915, SKIDA1, DNAJC1, ENSG00000233318, COMMD3, COMMD3-BMI1, BMI1, AL158211.2, MSRB2,
ENSG00000286924, C10orf67, C10orf67-AS1, OTUD1, AL512603.2, KIAA1217, ENSG00000279029, AL157385.2, GAD2, APBB1IP, PDSS1, SELENOOLP, ENSG00000279212, MASTL, YME1L1, ACBD5, AL160291.1, ENSG00000285737, MPP7, ENSG00000282996, MIR604, ENSG00000225976, RNU6-908P, LOC124902403, JCAD,
ZEB1, ZEB1-AS1, ENSG00000286694, ARHGAP12, RNU7-22P, CCDC7, MTND4LP11, ATP6V1G1P4, CCNY, ENSG00000271335, FZD8, MIR4683, ENSG00000287528, ZNF37A, ENSG00000283930, HSD17B7P2, ENSG00000290535, SEPTIN7P9, ZNF37BP, BMS1, ENSG00000285712, ZNF485, CAP1P2, RASSF4, TMEM72-AS1,
AL353801.3, ALOX5, PARGP1, TIMM23, ENSG00000289092, GDF2, ZNF488, AC245041.2, FRMPD2, MAPK8, ENSG00000279822, HMGB1P50, CHAT, C10orf53, OGDHL, ASAH2, RNU7-107P, ENSG00000226200, PRKG1, DKK1, PRKG1-AS1, ENSG00000227121, PCDH15, CISD1, IPMK,
ANK3, ENSG00000254271, RPL21P92, AL133551.1, SIRT1, HERC4, STOX1, KIFBP, VPS26A, LOC101928994, HK1, TACR2, ENSG00000235645, AIFM2, TYSND1, PPA1, LRRC20, ADAMTS14, TBATA, UNC5B-AS1, VSIR, MIR7152, PSAP, ENSG00000230526, ENSG00000289592,
CHST3, SPOCK2, DDIT4, DDIT4-AS1, DNAJC9, DNAJC9-AS1, RNU6-833P, MSS51, CHCHD1, ENSG00000288823, ZSWIM8-AS1, POLR3DP1, KAT6B, AC018511.2, AC018511.5, DUSP13B, COMTD1, ENSG00000272692, AC010997.5, KCNMA1-AS2, RPS24, LINC00856, AC012560.1, ZCCHC24, ANXA11,
LINC00857, TSPAN14, SH2D4B, CDHR1, LRIT2, CCSER2, LOC124902473, WAPL, WAPL-DT, RPL7AP8, ENSG00000270874, ADIRF, ENSG00000271880, AL136982.7, ENSG00000272734, GLUD1, ATAD1, CFL1P1, ANKRD22, ACTA2-AS1, FAS, ACTA2, CH25H, LIPA, IFIT3,
ENSG00000224289, SLC16A12, PANK1, PANK1-AS1, ANKRD1, TNKS2, TNKS2-DT, BTAF1, CPEB3, MARCHF5, HHEX, AL358613.2, CEP55, FRA10AC1, HELLS, ENSG00000234026, ZNF518A, AC021037.1, BLNK, TM9SF3, RNA5SP324, ANKRD2, SFRP5, HPS1-AS1, SLC25A28

Transcription factor: SNAI2 (snail family transcriptional repressor 2)
